# Sodium Chloride, Dietary

Organism: Homo sapiens
Source: Harmonizome dataset CTD Gene-Chemical Interactions
Set type: chemical
Association: gene-chemical associations by manual literature curation
Measurement: association by literature curation

Genes (29):
PPARA, HMOX1, REN, TAC1, SPP1, PRKAA1, HIF1A, SCNN1G, FABP3, INSR, SLC12A3, STK39, SCNN1B, TGFB1, ALOX15, SGK1, CCL2, NPPA, DAB2, SLC2A4, TRPV4, CALCA, EDN1, LEPR, IRS2,
IRS1, SCNN1A, EGLN1, OXSR1

Link: http://ctdbase.org/detail.go?type=chem&acc=D017673
